# HLX (H2.0 like homeobox)

Organism: Homo sapiens
Source: ChEA3 tissue library, osteoblast
Content: genes co-expressed with the factor in samples of this tissue

Co-expressed genes (300):
ABCC3, SRPX, GAS6, MAN2B1, TMEM150A, CTHRC1, SDF4, ARHGAP27, GLMP, COMP, GAS7, DPP7, CLCN7, GRINA, GNPTG, NR2F1, CDIPT, RP1-241P17.4, FLVCR2, MCOLN1, WASH2P, HOXA10, SIL1, PTX3, FAM20A,
TSPAN4, USF2, TGFBR2, CTD-2287O16.1, ABHD16B, NUCB1, EEIG1, SPP1, SLC49A3, SAMD4B, TBX19, CTSA, RHBDF1, GBA1, RFNG, TMEM63B, RP11-371A22.1, SCPEP1, HEXB, FTH1P10, VAC14, RCN1P2, SOX13, LLNLF-173C4.1, PGAP6,
HOXA11, OFD1P2Y, AP5Z1, INSL5, COLGALT1, TMEM198, ITPR3, HECTD3, SERPINF1, APOL1, C3orf80, LIMK1, PLEKHM1, AKT1S1, VDR, HAGHL, TIMM8AP1, STARD3, TNFSF18, GRN, HLA-DPB1, CSF1, RP11-309L24.4, AC118758.1, HLA-DRB5,
OGFOD2, FAM157A, MME, NAGLU, PRCD, SLC35H1, HAND2, HOXD3, CTSK, LCNL1, HLA-DRB1, WASH3P, PHLDA3, ZDHHC8, DCDC2, SRPX2, WASH6P, CTD-2021A8.3, SGK1, AKR1C2, RP11-34P13.15, SLC33A2, AC024937.4, ILDR2, MXD4,
STEAP1, GAK, ANKRD30BP1, KAAG1, GPX3, URB1, NBEAP3, RP11-440K22.1, PPARG, LTBR, CD74, MAX, SVIL, RBM22P3, SLC66A1LP, GSAP, IDUA, TMEM98, CCN6, GBA1LP, CPNE7, SPHK2, HLA-DPA1, TP53I13, UPP1,
CFL1P6, MTRNR2L4, SPNS1, RP11-34P13.16, RP11-288E14.2, GLB1, MAMDC4, MCOLN3, MAN2B2, CPSF4, HLA-DRB7, ZBTB7A, PCOLCE, ABHD14B, TSC22D4, CYBC1, CASP5, RENBP, SLC38A10, INF2, RPS23P8, PLEKHO2, UBXN6, TOM1, COL10A1,
AL589743.1, IBSP, TVP23C-CDRT4, HLA-E, ERN1, FTLP3, RP11-810P12.1, PIK3R2, CH507-42P11.8, FTH1P11, NDST2, ABLIM2, CBARP, STIM1, SIRT7, MGAT4B, SPRR2D, SLC8B1, INA, ARSA, CTNS, SNX18P26, GGCX, ZNF513, HLA-DRB8,
FAM231D, RBCK1, SH3TC1, FTH1P21, AQP1, CHPF, LIME1, SBNO2, IRX3, AMDHD2, MRC2, ALG1L3P, MROH1, RP11-803A13.1, HOXD11, THAP8, FLYWCH1, TAMALIN, FERD3L, SPRN, RP1-200G19.1, NBPF4, SLC26A6, RP11-536C10.19, NBR2,
CCDC154, FTH1P3, TBC1D2, CST3, RP11-206L10.2, RPL36AP6, TPM3P8, MED15P6, RP11-747H12.4, HPS1, TMEM259, TPBG, SLC48A1, MYPOP, SHROOM1, PNPLA6, GALNS, SVEP1, DVL1, RAB43, TRIM25, MFSD12, DUXAP8, HSBP1L1, NLRC5,
RP11-366M4.15, CCDC170, TIMP4, KCP, AC136352.3, CYP4F35P, ENPP5, CD63, TMEM140, DPP4, FLCN, SLC17A9, RP11-958N24.1, DNM1P33, GJB2, SLC9A1, AK2P2, TMEM255B, SLC25A37, CNIH3, GSTK1, NABP1, AC255093.1, IL20RB, PLK3,
TMEM129, AKAP17A, MAPK8IP3, MT-ATP6, SPPL2B, GPR108, CREG1, DNASE1L2, SERPINE2, BHMT2, HRK, ARHGEF5, C15orf61, CILP, DNASE2, VN1R51P, TRMT2A, SUMO2P1, SCAMP4, CALCOCO1, WDR81, HERC2P3, PTGDS, AGAP3, PLA2G5,
KCNS1, MLPH, PAPLN, AC114755.4, CARD9, SLC66A2, AP000347.4, UAP1L1, PDXK, CPM, HOXA13, FBXL8, PPP1R37, HS3ST4, MED15P1, ZFYVE27, TECPR1, LRPAP1, SCARF1, DNASE1, NF1P4, FRMD7, TMEM250, TRPV1, CTD-3107M8.2
